# ZBTB34 (zinc finger and BTB domain containing 34)

Organism: Homo sapiens
Source: ChEA3 tissue library, lymphatic
Content: genes co-expressed with the factor in samples of this tissue

Co-expressed genes (300):
DICER1, KLHL24, ITCH, MED13, ARFGEF1, KDM5A, RNF169, ZFX, REST, CLASP1, ZBTB39, SMAD4, KAT6A, WAPL, USP34, TCP11L2, SCAF8, AGO1, UBN2, TRIM23, AKAP11, STAM2, ATP11B, FRYL, ZNF398,
BRAF, CEP350, AC090094.1, BTBD7, PRR14L, PIK3CA, NUP153, CRKL, GARRE1, CLOCK, TET2, BIRC6, AFF1, MTR, FBXL4, XPO4, UBXN7, VCPIP1, ZNF792, ICE1, ELK4, POU2F1, PIKFYVE, ZDHHC2, BRWD3,
CCNT1, KLHL8, SP1, ACAP2, RAPGEF2, TRIP12, HIPK3, KPNA4, PHF3, VIRMA, ASH1L, VPS13D, EPG5, CACUL1, CDYL, ZBED6, RBM27, TNKS2, SACS, CAPN7, SMCR8, N4BP1, AGFG1, RALGAPB, KMT2C,
MGA, USP24, GATAD2B, GSK3B, USP9X, INVS, CNOT1, BRWD1, ACVR2B, ADA2, UBR5, ANKRD17, RMND5A, NSD1, KLHL11, KDM3B, HBP1, MAP3K2, ZBED4, UTRN, TRAPPC8, ERC1, NPM1P26, LMBR1, ZNF507,
ZNF805, ALMS1, DNAJC13, RANBP2, AC096921.2, PLAGL2, RNF38, GNA13, ZNF609, ZNF518B, RICTOR, RALGAPA1, NIPBL, USP32, TMCC1, XPR1, SLC30A6, TCF20, RP11-635N19.2, SNX27, CPEB4, DIS3, NIN, DGKE, RAP2B,
VN1R83P, MYO9A, BPTF, ATP7A, SPAST, TNKS, DSTYK, RFX7, KIAA0513, ZNF264, AP1G1, LCLAT1, GTF3C4, HERC1, HECTD1, RCOR1, KDM3A, PTPN11, SLC36A1, DIP2B, SFT2D2, SOS2, PAFAH1B1, SNX19, SNX30,
SETD2, ERCC6L2, SMCHD1, FBXL20, ZSWIM6, GAB2, ZNF124, ZNF627, ZNF510, ZNF134, HDAC4, SENP1, PCNX4, OPA1, IQGAP1, RB1CC1, BAZ1B, CEP97, GTF2A1, ZNF286A, CRNKL1, RP11-288K12.1, AC140076.1, LIN7C, MTMR3,
KLF7, SETD5, PDS5A, TTC3, ZNF623, HIPK2, PIK3C3, NR2C2, POGK, KIDINS220, KANSL1, NRIP1, RC3H1, RPRD2, NUP98, UBR4, DENND11, HIVEP1, SP3, MACF1, JMJD1C, INTS2, KLF3, RSF1, CHST11,
STRN, TET3, DCP2, SNX13, AC074338.4, NF1, CDK13, TRAJ32, PWWP2A, TAB2, UBE4B, XRN1, SEC24B, KCNRG, RP11-479I16.2, ETV3, RPS16P5, FOXK1, PHC3, ERBIN, TAPT1, USP25, LGALS14, ZYG11B, CHD6,
FHIP2A, TRBV24-1, RP11-162G10.1, PSME4, OTUD4, TMEM106A, CLN5, FBXO45, VAV3, BAG5, ABHD17B, FRS2, KANSL1L, AREL1, SAMD8, PCNX1, DDX6, ZNF516, BLTP1, ATF6, DNAJC19P5, PLAG1, POFUT4, TRIP11, FNDC3A,
ZC3H11A, TASOR, WDR44, FBXO30, RP11-320P11.1, VPS13C, RP11-677N16.1, KCTD20, MKLN1, DSC1, ZNF571, ZZEF1, ATP11C, ZBTB37, RP11-14I17.1, ZFYVE26, RPL35P3, ZNF14, RP11-349G13.1, ZNF770, SLC9A6, ADNP, STARD7, C4orf17, LARP4B,
RIF1, TPM3P7, ASXL2, NT5DC3, AMBRA1, B4GALT1, MAPK8, MFAP3, RP11-317B17.4, ZSCAN12, SIN3A, TRAJ35, GNPTAB, RPL36AP33, NBAS, LNPEP, RLIM, ATXN1, RP11-17P16.2, ZNF37A, CLASP2, RP1-128O3.5, ADAM17, VPS13B, VPS8
